Organism: Homo sapiens
Source: Probes & Drugs

Targets (7):
- ALDH1A1 (aldehyde dehydrogenase 1 family member A1): biochemical pActivity 4.45
- FFP: biochemical pActivity 5.45
- GAA (alpha glucosidase): biochemical pActivity 4.5
- MAPT (microtubule associated protein tau): biochemical pActivity 5.22
- PKM (pyruvate kinase M1/2): biochemical pActivity 4.6
- RORC (RAR related orphan receptor C): biochemical pActivity 5.1
- TGR: biochemical pActivity 4.85

Compound: PD227764
